microRNA: mmu-miR-451a
Species: Mus musculus
Database: DIANA-TarBase v9

Targets supported by HITS-CLIP (53):
Slc41a2, Rmdn2, Nfatc3, Zbtb20, Rheb, Snx10, Cdk16, Rnase4, Tjp1, Cep350, Cebpg, Uhmk1, Gys2, Sgk1, Herpud1, Strap, Slc7a5, Oat, Rab2b, Msra, Nsmaf, Ptgr3, Crk, Adam1a, Ddx5,
Fbxo34, Dmxl1, Atrx, Cluh, Rab11a, Eif4ebp2, U2af1, Lamp2, Lnpep, Phyh, Plekha6, Abcc2, Sptbn1, Als2, Slc66a2, Copa, Yipf5, Tgfbr1, Sptssa, Spast, Hspa13, Eif5a, Vps26a, Mex3c, Ogdh,
Rnf103, Mga, H3f3b

Targets supported by Western Blot (1):
Myc
